Organism: Homo sapiens
Source: Probes & Drugs

Targets (16):
- PRKACA (protein kinase cAMP-activated catalytic subunit alpha): inhibitor; biochemical pActivity 7.61
- RPS6KB1 (ribosomal protein S6 kinase B1): inhibitor; biochemical pActivity 6.21
- ROCK2 (Rho associated coiled-coil containing protein kinase 2): inhibitor; biochemical pActivity 7.4
- ROCK1 (Rho associated coiled-coil containing protein kinase 1): inhibitor; biochemical pActivity 7.47
- GRK2 (G protein-coupled receptor kinase 2): inhibitor; biochemical pActivity 6.01
- RPS6KA5 (ribosomal protein S6 kinase A5): inhibitor; biochemical pActivity 5.94
- AURKB (aurora kinase B): inhibitor; biochemical pActivity 6.05
- PKN1 (protein kinase N1): inhibitor; biochemical pActivity 6.45
- PRKACB (protein kinase cAMP-activated catalytic subunit beta): inhibitor; biochemical pActivity 7.05
- AKT1 (AKT serine/threonine kinase 1): biochemical pActivity 8.4
- CDC42BPB (CDC42 binding protein kinase beta): inhibitor; biochemical pActivity 6.99
- CDC42BPA (CDC42 binding protein kinase alpha): inhibitor; biochemical pActivity 6.11
- CDC42BPG (CDC42 binding protein kinase gamma): inhibitor; biochemical pActivity 7.42
- MELK (maternal embryonic leucine zipper kinase): inhibitor; biochemical pActivity 5.75
- PRKG1 (protein kinase cGMP-dependent 1): inhibitor; biochemical pActivity 8.38
- PRKX (protein kinase cAMP-dependent X-linked catalytic subunit): inhibitor; biochemical pActivity 6.59

Compound: GSK1383280A
